Organism: Homo sapiens
Source: GTRD 20.06 (part 1 of 3)
Method: at least one ChIP-seq meta-cluster of the factor in the promoter, -1000 to +100 bp from the transcription start site

Bound genes (7925):
ZNF514, NFKBID, LINS1, AC114730.1, SNHG32, FKBP15, MARCHF7, PLEKHB2, LCP1, GNB2, CTSA, RARS2, AC091271.1, NAALADL2, CRYZL2P-SEC16B, RANBP1, ATG5, C19orf81, SLC25A25, PDGFB, MORC2, KCNMB3, FLRT3, ZNF250, MT-ND1,
ENSG00000264189, SCAND1, DCDC1, KRTAP4-7, LRRC37A5P, SNAP47, GTF2H1, NUDT21, UBQLN1, GBP2, VDAC3, DDX27, EI24, LYZL4, LINC03052, CCL28, DLG3-AS1, PRKAB2, NRBP2, ENSG00000158169, NOP53, BMP2K, ASB7, ZNF675, TM4SF19-AS1,
TECPR1, NEDD4L, TSC22D1-AS1, MTCO2P18, ENSG00000254182, GPAT3, CLIC2, FUCA1, MTHFD1L, SZT2, ADPRM, UBE2D2, SUCLG2-DT, DERL2, PTPN22, PTK2B, ENSG00000228242, HGH1, ARRDC3-AS1, ENSG00000278144, GALNT10, RNF10, ETV6, SPDL1, COPA,
TLK2, AL162311.3, TRAF3IP2-AS1, SOD1P3, ENSG00000272822, MAPKAP1, IL1RAPL2, HTR1D, DSCC1, RNF17, SMG5, ENSG00000240875, E2F4, UBE2K, LOC100506911, ENSG00000279029, ENSG00000224331, TOP1MT, GPHN, RNF13, TAFA2, TRIM11, ACSF3, ZNF614, ENSG00000241721,
ENSG00000256817, LOC124906892, NAT1, ENSG00000251680, TMED7-TICAM2, PTGES3L-AARSD1, MIR621, LINC03100, AC027451.1, TOP3B, STAM2, SLC39A6, ACYP2, WDR13, ENSG00000188002, ZSWIM8, ENSG00000225795, ANKRD11-AS2, ZNF506, SLC1A3, TEFM, PPEF1, MRPS31, SHC1, DUS3L,
SPCS2, LINC02303, ZKSCAN8, ZNF596, STBD1P1, S100A11, HNRNPC, ALG1L9P, AC020891.1, MTRF1L, ZNF101, MAP3K5, FAM13A, TOX4, NBN, MBL3P, EPHA2, ENSG00000159239, ENSG00000233473, OVOL2, EVA1A, GALNT15, RPL23AP79, ENSG00000253820, ENSG00000257897,
DUS2, ENSG00000270335, INSYN2B, AP000894.4, ENSG00000263809, ANKRD20A5P, AP001198.2, MRS2P1, LHFPL2, ENSG00000260927, SDSL, FLACC1, IPPK, NDUFV2, AC013286.1, AL133467.2, STX17, INPP5B, ZNF600, CKS1B, MBLAC2, FOCAD, MRPL18, MTFR1L, ENSG00000226608,
CCDC66, ENSG00000261886, RNU7-27P, ENSG00000241572, HP, SHANK2, DCAF8, ZNF23, MAF1, USP31, CZIB-DT, OSGIN1, LONRF1, RPS4XP10, FAM114A2, NUP155, ENSG00000277324, P4HA3, RNA5SP25, MID1, GNE, GIN1, TUBG1, PIGH, ZBED3-AS1,
PFDN6, AC005920.1, PPP1R9B, IFT56, DOK7, CD68, LTBP4, RALYL, CCDC138, GJC3, H2AC13, FLJ30679, VPS51, RNU6ATAC11P, RNF213, NDUFA10, ENSG00000260475, NXN, ENSG00000261882, NQO1, AL049836.1, TMEM186, NME1, HNRNPR, MIR4519,
ZFYVE9, HSF2, GNG12-AS1, ENSG00000253320, NEIL2, TRPM1, ENSG00000244422, VTI1A, CALR, SHB, AC007923.4, ENSG00000250362, ARK2N, RCC2P5, SPTB, RAD23B, SCO1, GABPB1, ZBTB5, MTCH2, RNVU1-2A, RNU1-108P, ZBTB24, B3GALNT1, BRD3OS,
YBEY, MEF2D, FOXJ3, LOC105378933, MRPL49, MTUS2, LINC01606, ENSG00000258072, FEZ2, ENSG00000259522, SQLE-DT, RNA5SP155, ENSG00000280040, PIGO, AL592071.1, MRPL53, CEP83, GRPEL2, NXT1, KMT2E, SORCS2, ENSG00000255642, FAM222A, STAC3, MAPK8IP2,
JMJD4, TMEM160, PC, SLC25A53, RNU5E-6P, ENSG00000234076, AC025754.1, STX8, PTBP3, LOXL1, AC034236.3, MRPL27, WWTR1, IDH2, SUPV3L1, EML1, ENSG00000225857, STARD3NL, NAA60, PLK2, TPI1P2, CEP20, SNORD113-3, CYP1B1, COX7A2L,
ENSG00000251591, RGS10, ARPC4-TTLL3, TULP3, RNVU1-15, CMTM7, SNRPA1, FOLH1, NUDCD3, UTP23, SIRT1, USP28, AC009097.1, AP001269.4, ST7L, MDM4, PCDH1, NR6A1, TMEM161B, WASHC2FP, PSEN1, ENSG00000223653, RCAN1, SYNRG, RNF44,
TBC1D22B, SEC23IP, ENSG00000202360, ENSG00000173366, DKK1, NRP1, CHN2, OAS3, UBE4A, ENSG00000111850, MTTP, ITPR1-DT, MTMR9, ORC1, TADA3, AJUBA, ST20, MSANTD4, CERCAM, LOC105375638, NPHP3-ACAD11, MBD1, H3Y2, SCYL3, DUSP16,
RAB6C, LYAR, AIFM1, PFKFB3, SP110, AC010205.1, AC092567.1, HEY2-AS1, CDC50B, BRINP3, ANKRD7, GHDC, NMBR, PKNOX1, SEC24A, ZMPSTE24, ADGRV1, NDUFB2, NEK2-DT, ZNF557, AC104640.1, TMA7, RPL23, CCT6P1, MAEA,
CCDC22, ALG10B, GPN3, AL133299.1, APBB3, TFAP4, ENDOV, PRR15, HLF, BICD2, VAMP5, ZSCAN16-AS1, RWDD1, RMND1, PTP4A1, FERMT2, GALNT16, LIMS1, EIF1AD, INTU, PRR7, TTC16, PDCD1LG2, BICDL1, SLC15A3,
AFG3L2, AL627171.1, ITGB7, PLSCR4, AC009522.1, LOC124905349, ARMCX5-GPRASP2, ENSG00000271101, GOT1-DT, ENSG00000237854, ESR2, DCAF7, ENSG00000234690, PLCD4, PPFIA1, PHRF1, MYG1, AP005329.3, NKAPP1, MARS1, ETV3, ATG16L1, GAPDH, CD55, ATPSCKMT,
H4C8, LOC124900192, SNORA48, TOGARAM1, RPL37A, PLCG1, GUSBP11, TRAF4, LCA5, LRRC20, BTAF1, GSKIP, LCMT2, RAB35-AS1, ENSG00000278077, AC021491.4, CEP350, PIGT, RPP14, POLA2, IPO7, ENSG00000274064, HELZ, ATP2B2, SUPT7L,
CDKL5, ARHGAP12, H2AC21, MCC, ELP6, DAB2IP, RPS19, TMEM70, FBXO22, AC245052.1, ENSG00000254762, CAMK2D, CHCHD5, STAT3, CC2D2B, ANKHD1, ENSG00000256594, ENSG00000266904, ENSG00000260778, ENSG00000266486, ACTR2, MOK, LOC101928009, BKGD, ENSG00000231424,
HCG20, RPS13, PTBP1, SLC1A5, FBXO33, LOC101929408, GMNN, RASSF3, MLLT10, ETS2, AC006026.3, MICAL2, ENSG00000269403, RPL26, SLC39A13, DRD3, RNU6-1094P, PDCD6IP, PTPN1, RRBP1, ALG8, COPS9, HNRNPDL, ENSG00000230438, HRC,
NOXA1, GCSHP2, TEX36-AS1, NENFP3, NUP85, MAP3K20, UPF1, DCPH1, SRP54, ENSG00000231154, ATP5MF-PTCD1, ZNF622, COX8CP1, MICOS10-DT, PEX5L-AS2, POLE, MRPL51, TMEM38A, CIMIP5, ACHE, CLASP2, TTC9C, ENSG00000204894, ANKRD54, ASTE1,
AC211433.2, HID1-AS1, TRIP11, CHD1L, TFPT, PATL1, SPIN3, AC009163.1, TUSC3, EOLA2-DT, CABLES1, TRPC6P9, ZNF236, E2F6, RPA3, NUP107, DEFB124, ANXA11, LPP, SEMA5A, HSPBAP1, RHCG, SDHAP3, FAABTP, LINC02288,
PPP1R1B, UBE3D, MYO18A, SERPINA6, BBOF1, VPS11, ZBTB21, ENSG00000255254, RPS14, SUPT4H1, ENSG00000228323, ZNF444, SAP30, MAP1A, AC024270.2, THAP6, SPAG1, PRSS48, NELFCD, MRPL52, SEC13, ZNF512, LINC00485, BCAS1, LINC03125,
COA5, KRT73-AS1, ENSG00000196433, DBNDD1, UBR1, JAK2, LYLDT1, BCAT2, ITIH6, ADHFE1, RAB22A, TMEM68, LMX1B-DT, PSMD7, AC013565.3, AC139493.2, CYP1B1-AS1, ENSG00000262777, MIR4734, EPB41L4B, ENSG00000235060, CLPTM1, HMGA2, SLC9A1, ENSG00000260213,
ZFR, DUSP13B, PES1, AC135050.5, TMEM43, DYNLT2B, ENSG00000279489, ZBTB32, GMPR2, KDM5B, ERBIN, TNFRSF1A, NT5C3A, CDCA3, TIMM17B, SDHAP2, ENSG00000260156, PKIG, CFAP91, SAR1A, BCCIP, POLR2K, PLAU, SLC7A6OS, H3-3A,
LINC01116, ENSG00000261303, CBLB, LOC124900476, RYR3-DT, LINC01613, ENSG00000269012, YIPF1, GTF3C3, ENSG00000119812, TIMM23, TXNDC11, TBC1D31, TNIP2, TXNDC17, CCND3, ZNF169, INTS10, OLFML3, TNPO2, CDCA7L, MUC22, RNF169, DGKD, ZYG11A,
QPCTL, AC074044.1, ETHE1, LINC01844, KAT14, RPF2, C22orf42, AL355472.2, AGBL5, MIR3936HG, ZNF549, AC025280.1, ZXDC, SPAG8, ENSG00000183022, OXNAD1, AURKAIP1, VMA22, EBNA1BP2, AC007272.1, AHRR, LINC00472, AGO4, ASS1P7, RNU6-369P,
AL512506.1, NUP205, LARP1BP1, BRD9, ENSG00000254489, RBM24, NDFIP2, ENSG00000251279, ST6GALNAC6-1, LUCAT1, AC078802.1, PHB2, AC007100.1, MTIF2, RUSC1-AS1, TMEM198, SEL1L2, ENSG00000197182, AGFG1, LINC01366, DTX3, INPP5E, POLR3A, TRAPPC5, INTS13,
ZNF641, COQ3, ICE1, DLD, KIF16B, TEC, BBS9, VAMP4, XPC, SUGT1-DT, SLC29A2, YIF1A, RGS5, ELOVL3, GRIP1, ANAPC16, ZC3H14, VSIG10, MAPK1IP1L, CPSF1P2, LTA4H, RNF24, AC024575.1, ANKRD42-DT, AKNAD1,
ENSG00000170919, RPS12, CLIP1, CRB1, ZNF7, EXD1, FRG1-DT, XPO4, AC090409.1, HSPE1-MOB4, IPO4, EIF2B5, FOCAD-AS1, CRABP1, ENSG00000264538, SREBF2, PRMT7, PWWP3A, POLR2LP1, ZNF335, ENSG00000243024, NCAPD2, MAP2K3, SLC22A4, AC073508.3,
TAB2, RRS1-DT, ABCF3, FMO5, AOX2P, LOC124904411, ZCWPW2, TZMP1, POMT2, GPRC5C, AKAP9, ENSG00000260729, ROR2, RERE, PTGR2, IMPA1, SECISBP2L, EPHX2, SLC45A4-AS1, RPS7, RSPH14, MRPS28, PLGRKT, ART4, COA6-AS1,
TSLIG3C, NAA30, ANG, MIR6828, RPGRIP1, FAM43A, KXD1, CA11, INO80B, BRD9P1, ENSG00000263020, ENSG00000249345, LINC01778, CRACR2B, TOB1, PAWR, MSI2, ENSG00000273004, TRADD, RPS5, TNK2, SNAPIN, TECPR2, PCBP2, DAPL1,
SNRNP35, RNPEP, MIR5002, AC011815.1, LCEP2, ABCB6, PATZ1, NF2, THUMPD3, EIF2D, HRK, SNU13, KDM3B, SLC36A1, TPD52, ADAMTS19, ZNF252P, PCDHAC2, SH3GL3, TRAF5, TVP23C, SAPCD2, DNM2, ANKS1A, ENSG00000260519,
DMTF1-AS1, BCLAF1, DPH3P2, ELMO1, EMP1, ANTKMT, ACTN3, SCMH1, TM2D1, TMTC3, RASA1, IER5, QTRT2, LOC105369167, ZNF331, RP9, CTBP1, SNRPB2, PHLDB1, DYNLRB1, RPL17P22, ENSG00000225745, EME1, ENSG00000279453, ZKSCAN2-DT,
YWHAB, LRRC28, PPFIA3, ENSG00000276418, NGDN, MASTL, ENSG00000259685, ENSG00000255966, DVL3, SYP, GINM1, ZNF140, PPCS, BECN1, ENSG00000279407, AC019254.1, ATP6V1H, ENSG00000261810, ENSG00000225522, TRIB1, LOC100507250, USP42, GRIP2, ZNF833P, CCT6B,
ECHDC1, NKX2-4, ICAM3, KCTD7, ENSG00000261472, LAMA3, IQSEC1, RPL7AP54, SNORA40C, NDC1, CLASP1, ZNF112, ENSG00000175170, DNAH7, FAM107B, TMBIM4, EIF4A2, BEND7, S100A6, SHMT1, IQCF5, H3C8, SLC39A11, NINJ2-AS1, GRAMD4,
ARL16, AL583722.2, C1D, PFN2, PRORSD1P, C9orf78, SKIC8, PRKCH-AS1, LOC105371574, ABL2, AC007029.1, CCT7, EIPR1, RNU6-1055P, CCNL2, UNKL, AC025262.1, DNAJC15, KCNV1, KANSL3, TBC1D4, G6PC3, ENSG00000228791, ENSG00000140650, STYK1,
TMEM87B, AC011676.1, MRS2, ASXL2, CAMSAP3, OASL, PDAP1, WASF1, AP1S2, COX14, DICER1-AS1, ATG4C, S100A2, ME3, TAF8, ENSG00000196605, G2E3, COG8, ATP8B4, JTB-DT, PPA1, ZNF736, MYO10, MTND3P25, ALKBH1,
GLDN, PSCA, UQCC3, MAST1, CEBPA, SBDS, LOC100533852, SHARPIN, HEXA, ENSG00000268858, FASLG, MCM3AP, ABI1, BNIP3L, ENSG00000273961, HPS3, PRMT9, SYPL1, LOC101927377, ENSG00000270024, STRADB, RPL26P29, RN7SL2, AC015912.3, CCDC150,
RHOBTB2, MAPRE2, SMARCAD1-DT, RBM4B, PLEC, FMN1, RBM12B-DT, NUP214, RCC2, GABPA, DEDD2, CLEC18B, SHQ1, CPSF6, AC004448.1, CST13P, CUTC, RAB5C, ENSG00000264057, FIBP, MCHR1, NPC2, GDE1, ZNF718, POLDIP2,
ENSG00000276991, EHD1, XRCC2, GSN, DIRAS2, REEP3, FZD6, TNKS2, EYA3, DSCR8, ENSG00000264659, ZFPL1, LOC124901405, SLC12A8, AC009093.4, PTPRG-AS1, RN7SL30P, SULF2, BIRC6, BCL9L, ENSG00000265136, ENSG00000257135, WDR93, ENSG00000223503, ARHGEF39,
C6orf58, NPW, RN7SL346P, RNU6-1197P, SARNP, AP2S1, PDXDC1, MMUT, DNPEP-AS1, ENSG00000279799, AFG2A, POP7, EIF5, RNF214, ENSG00000248986, IFTAP, TIPARP, IST1, DNAJA1, MTIF3, BTNL12P, THAP5, ENSG00000227482, LINC00910, IPO8,
BPNT1, DDX1, AMZ2, MPST, MYL5, ANXA9, ZP3, DDHD1, TOMM5, SNAP25-AS1, SLC38A10, FMC1-LUC7L2, DIP2B, ENSG00000198211, SIRT6, PTPRB, AL139193.1, KIFC2, MEMO1, PSMD14-DT, LOC105369885, TNKS2-DT, SWI5, TMC7, PCNX1,
LRP12, CLDN6, ENSG00000255236, ADSL, CDYL2, CHRAC1, PSMB7, SAA3P, SMIM14, BTG1, KYAT1, SLC5A6, DPYSL2, TCEA2, LNPEP, ZYX, MEGF10, ENSG00000272410, RAB11B, ELOVL2-AS1, ENSG00000259132, ZCCHC2, PSMD13, ARC, ILF2,
APBB2, GRM1, ENSG00000228111, PPIA, ARL15, TMCC2, CSKMT, CYB561A3, LRRC58, MTNAP1, SETD4, PPID, THOP1, GPATCH2, ENSG00000228043, ENSG00000256100, MRPS33, MSANTD2-AS1, KCTD16, MCRIP2, DPM1, RNU2-17P, NALF2, CNTN4, CD82,
MT-TL1, POM121C, NDUFB10, CNOT4, HNF4G, CLN8, PPM1D, ENSG00000272525, FGF14, TP53I13, CTHRC1, DMRT1, CAPZA1, NTAN1, TBC1D12, PMPCB, MORN3, KIF3B, SFTPB, SYNPR, AC244250.1, C14orf119, LINC01929, LOC100421028, SNORD71,
FDFT1, ABCA11P, GLUD2, LOC105370645, TBPL1, SPATA33, LINC01750, CCR10, TXN, SLIRP, RARRES2P3, HOMER1, ENSG00000245330, LINC01572, DNPEP, ZNF461, ABAT, XPO1, ENSG00000257800, CBX3, PFAS, ENSG00000235010, WWC1, ENSG00000258120, ATG16L2,
TYW3, ENSG00000268790, SP1, GFAP, CNST, AC020910.5, PPIL3, BUD13-DT, VPREB3, JKAMP, RNF39, CCDC107, HMGN1P33, BHLHE40, ZMYM5, KLC1, SEMA3A, CD2BP2, METTL2B, SH3BP4, TGFBRAP1, HMGA2-AS1, LOC100505942, AC092332.1, LAMB1,
MRTFA, LOC105369558, MKRN1, TGOLN2, TMTC2, LOC100533667, DDB1, AC084809.1, IL9RP6, BIN1, ENSG00000253299, COL2A1, CFAP418-AS1, NGRN, LOC390846, U2SURP, IRX5, GANC, CCPG1, AP4E1, DNAJC10, COX6B2, AGFG2, MRPS18A, SLC22A23,
SMAD3-AS1, ORC3, PRPF3, CSAD, NUBPL, COX20, PKM, DYNC2I1, IQCH-AS1, ENSG00000279930, KLHDC9, ENSG00000178882, PSORS1C2, AKAP2, ATP5PF, ENSG00000277013, DHRS4-AS1, DDX55, DYNC2I2, BCL11B, INTS4, ENSG00000253553, ADAP1, C10orf67, CNTD1,
LOC105370455, ZNF184, CTCFL, ENSG00000258215, C2orf42, LRP4-AS1, MED11, ENSG00000257155, BMPR1A, UBE2D3, RRP12, TPRA1, MAP3K12, ENKUR, STK4, LOC100286962, ETS1, EIF2AK4, MED13, SNRPD2, ENSG00000259162, UNC45A, NEK2, GOLT1A, VTRNA1-3,
TMEM87A, USP39, TNXB, COX6B1, MGAT1, AP001107.3, GNAS, LOC124900824, ENSG00000270149, AC133634.1, GSDMC, YJU2, NAMPT-AS1, TFDP2, ENSG00000145391, KRT2, RB1CC1, RRAS, ENSG00000260342, ZC3H10, ENSG00000257048, AC087521.3, TM9SF2, EMSY-DT, AC139530.1,
ENSG00000251298, TLCD1, SYTL2, RNF149, RN7SL518P, ENSG00000250600, AC087289.2, CNKSR3, GNPAT, MUL1, STT3B, DYNLRB2, RPL36AP21, PIGM, RASAL3, CTNNB1, STON1, CCDC28A, PTPA, ARHGEF38, MALAT1, WDR6, TBC1D8, ENSG00000265342, ENSG00000225969,
MIR5087, NSL1, TMEM270, STX5-DT, LINC01102, LUC7L3, WRAP53, AC099398.1, CEP85L, GEMIN7, ENSG00000255703, KLHDC10, SNORD42B, SEC14L1, ENSG00000267581, AC009075.1, LBHD1, CIT, AL109976.1, HSPA5-DT, PHACTR4, PATL1-DT, PHOSPHO1, DOCK6, XRCC4,
GCFC2, ENSG00000274605, ENSG00000281162, RFKP6, RAB13, PPAT, SRPRB, SLC49A3, KDM2A, ISG20, ENTPD8, AC098850.2, RPL37A-DT, BDP1, PHF12, AC004754.1, HSPBP1, ENSG00000236146, RNF115, VPS4B, WWTR1-AS1, DEF6, HERPUD1, SUMO2P15, AC005614.1,
AL135937.1, ATAD2, BPGM, ALDH3A2, POM121L2, WDR4, NANOS3, PDE4D, OVOL3, NUDT5, LBX2, VAV3, C11orf58, CAPRIN2, REEP5, UBL7-DT, PPP1R1C, DTNA, CDCA5, ENSG00000216775, ENSG00000258690, TSN, WEE2-AS1, PFKM, FRAT1,
SAR1B, MIR4756, ZNF500, WTAP, ENSG00000231728, ZC3H7A, SNHG21, UBB, ENSG00000256591, PIH1D1, SMIM14-DT, MMP16, ENSG00000280734, MRPL1, EPM2AIP1, LSM6, ESCO1, RGS1, CAPN9, EXOSC4, FPGS, CEPT1, CHERP, C16orf46, EPHA6,
NDUFC2-KCTD14, CBX5, POFUT1, ANAPC15, AHSA2P, SPECC1, CELSR1, PALM2, PRR15L, NTSR1, PA2G4, SLC68A1, RPL29, RSU1, CCNI, BEND3P2, HAUS3, RRP1, AC005342.1, PEAK1, KATNA1, SLC39A3, ESRP2, KLHL12, DNMT3A,
HAGLR, IRGQ, AC015712.1, APOM, PROS1, DHX8, CNBP, MX1, MIR3646, MIR633, NCK1-DT, TRUB1, ENSG00000238225, NDUFB2-AS1, AKAP13, USB1, LAMC2, TMEM217, RPS9, NFE2L1, CDC42EP4, AL360012.1, CFAP65-AS1, SLC27A5, MRPL3,
SHKBP1, SPHK1, ZNF18, USP43, ENSG00000268889, EYS, ENSG00000269776, SDR39U1, MACF1, MAPKAPK3, TRIM3, GCN1, SRSF1, ANKRD24, ENSG00000228799, NADSYN1, ENSG00000234678, EMC2, RNU6ATAC42P, AC013394.1, ENSG00000250299, GUCA2A, UBE2L6, DLL1, PRRX1,
ADAMTS17, ENSG00000258679, CIC, PCID2, EEF2K, NAP1L1, CFAP210, WNT16, CREB3L4, COX8A, PRKAG3, ECI2-DT, MITD1, TPRXL, GLRX2, LIMA1, TMEM14A, SCP2, MOB4, ADGRB3, CNPY4, ENSG00000279691, AP4S1, ADORA2B, ZCCHC14,
MSH5, NTMT1, OAZ2, ARL6IP1, MED10, PLEKHF2, EIF2AK2, MTMR2, HACD2, PLAAT4, MICOS10, SMARCA4, IMP4, ZNF251, LARP4, IGHVII-30-1, ENSG00000231188, MFSD11, ZNF74, OR4F13P, GJC1, ZNF551, CRNKL1, POLH, LIG4,
CDK6, AGO2, ENSG00000274317, ENSG00000282836, POLE2, LGR5, WDHD1, ZFYVE19, ZNF528, FBXO46, SESN1, ASPHD1, SLX9, POLG, DSTYK, ENSG00000242073, ATP6V1D, ZNF174, ENSG00000274760, SDAD1P1, OPTN, SAMM50, PRKAR1A, AC006213.2, UBASH3B,
ZC3HAV1, ATP13A3, AC093152.1, ARID1A, AC012313.7, FDXR, REPS2, IKZF2, RUFY1, ENSG00000259669, DARS2, KAZALD1, ALDH3B2, C11orf24, AK7, C1GALT1C1, SRI, CFAP65, PGRMC1, CRAT, ADAD2, ENSG00000280367, HIKESHI, LRCOL1, ENSG00000255432,
AC022098.2, STEAP1, SMC2, ITGB5, STARD5, METAP1D, ENSG00000231441, LOC124901990, WFDC21P, PLCXD3, YES1, PKP1, WFDC5, ENSG00000233396, AC008608.2, RAD51C, GSK3B-DT, CSNK1G3, USP38-DT, ENSG00000233255, THTPA, COMMD1, ZBED6, AC005746.2, SUGP1,
NME9, GPX1, NUP188, LINC01511, GBE1, ENSG00000237555, CREB3L2-AS1, OSBPL10, WDR74, OR7E14P, RPRD2, ENSG00000280426, CDC42EP2, AC135050.4, TMEM216, TPM3, SLCO5A1-AS1, RTBDN, ALG13, SPATA6L, PDCD10, TOR3A, SLFN13, PPP1R11, AC079305.1,
DEF8, LOC124900364, C12orf56, TCIM, AC130456.1, PPP3R1, ENSG00000234233, DUX4L18, MIRLET7G, LRCH4, TTC39A, CHD6, PSTK, ADAT1, WDR53, ENSG00000272969, CTSL3P, NBPF19, TRPT1, ELP2, PURB, CPEB4, RUNX1T1, RNFT1-DT, CELF2,
CALM2, NEDD8-MDP1, ARNT2-DT, OSBP2, TMLHE, EIF2B3, KCTD20, EIF2B2, OXR1, ABCF2, CYFIP1, SLC66A1, ENSG00000268173, RPL14, ZMYND8, RNU6-497P, MBNL1, AC006947.1, BEST3, DRC8, SMARCAL1, SYNJ2BP-COX16, HMBS, ETFRF1, ANKRD17-DT,
ENSG00000184220, GNAS-AS1, KIN, TXLNG, ENSG00000231802, C11orf68, NDUFC1, PARP8, NFKBIB, HECA, ENSG00000240050, RBM22, SPC25, HPSE2, PLCD1, BRF2, KBTBD6-DT, LARP7, EIF3F, AC010761.2, HOXB5, EIF2A, ZKSCAN2, EMC7, KDM7A,
ENSG00000232098, FAHD2A, PARG, ASPSCR1, ENSG00000264772, TUBAP14, SCARNA20, ENSG00000230385, ENSG00000231923, ENSG00000273129, GGT7, GCH1, PARP4, BLNK, DCAF12, TMEM131, MRPL57P1, NME2, GSTZ1, CTSB, DYSF, AC110285.2, ANKS6, PIP5KL1, P4HA2,
URAHP, ENSG00000277968, TFAP2A, BYSL, CSRNP2, SIKE1, MIR1302-3, AC092687.1, YIPF2, USP49, TADA1, PRXL2A, AC004825.2, DCAF4L2, ASB15-AS1, KLRG1, ENSG00000214289, ARL14EP, TJP2, PACSIN2, SYBU, AL590787.1, C8orf88, NR2C1, PITRM1,
MTERF4, EEIG2, SUV39H2, SLC4A7, DPYS, AP3B2, Y_RNA, GARNL3, HSPA4, ZKSCAN1, AC011455.1, HELZ2, ENSG00000213438, HECW1, WBP2, PDE2A, PKMYT1, AC004839.2, ABTB1, THBS3-AS1, MRM3P1, TRPM3, GLIPR1L2, CNTRL, AC109454.2,
AGA, AC068726.1, PPP1R14B-AS1, AC103952.1, TIGD4, RNF139-DT, KIF14, TBC1D9B, IL6ST-DT, ZNF207, SPRR2E, SNX12, SNAI1, AC064836.3, VAMP2, ENSG00000267416, LRP2BP, BRINP3-DT, SNX8, PSMC3, ENSG00000251015, AL139035.1, HELB, NELFE, PUS7L,
TCHP, ENSG00000273345, ENSG00000237298, NUP62, MATN2, JOSD2, TSACC, ETNPPL, WDR54, SGPP2, SYTL1, LOC100419713, RAET1K, UPB1, SSBP2, POLR3C, THNSL2, TRMT10C, PAN3, ZNF146, NIN, KIF3C, ZSCAN30, LINC02965, AL451085.1,
NORAD, FOXI1, VPS33A, SLC39A7, ME1, AKIP1, SPOUT1, LNP1, MON1B, DPEP1, EPS8L2, AXIN2, HEXD, AP001267.2, PIANP, LOC124904890, RPSA, SRP14, G2E3P1, AC098934.4, ZNF511, AC110048.2, CCDC59, BCKDK, RMDN1,
GORAB-AS1, SEC31A, STEAP4, PHF21A, IVNS1ABP, CCDC43, ARL1, ZNF136, PRLR, THAP2, HELQ, SPATA41, ENSG00000270719, AMD1, C5orf15, DDX11, FUBP3, BLVRB, CLK3, LINC02980, FRMD6, LINC00106, FAM133B, CTNND2, ENSG00000272459,
THAP11, ENSG00000228917, ZNF273, YARS1, ENSG00000214546, ALG1, ENSG00000253966, USP3, CWF19L1, ATIC, TTLL12, SLCO5A1, CDC42EP3, FBXL19, PHYH, RAB14, LYSMD1, SCRIB, UBXN2B, ENSG00000272677, CCRL2, USP34, VDAC2, PGS1, TSNARE1,
GGA2, LOXL1-AS1, CHP1, ENSG00000213888, CEP112, ATXN7, ATF6B, FAM131B-AS2, SRGAP3-AS2, BLVRA, SEC11A, FARSB, SERP1, ENSG00000248925, LINC02098, PHLDA1-AS1, VRK3, REPS1, MTBP, LY9, TREML1, AC018616.1, ABCA8, AL691515.2, EML4,
CSRP1, MAP9, AK9, MRPS22, SACK1B, TRA2B, WDR36, LDLR, TGIF1, ADAP2, SPEF2, PECR, RPS6KA2, SH3YL1, CCDC6, EGLN3, MRPL21, AC127002.2, COPB2, AC124045.1, DENND1A, TPD52L1, EDDM3B, ZNF34, ENSG00000283057,
SPPL2A, KIF5C, TSPAN2, AC008875.1, GPR107, BCAS3, EFNA1, MCM7, TMEM163, WSB2, AL033384.1, CD274, NIT1, RAD9A, DEPDC4, ENSG00000249577, PRDM4, HTT, ZBTB41, CWC15, MRPS7, C16orf96, RRP1B, AC016773.1, RNU7-161P,
LRRFIP2, CFAP58, ENSG00000249673, PDXK, DCAF4, KLHDC8A, ZSWIM7, KATNIP, WDR49, TPPP, PRDX6, MIR3143, ZDHHC2, ZNF460, FBXO4, LINC01145, FAM227B, C9orf152, AQP11, TFB2M, ENSG00000276923, CDK17, TSC2, SPRING1, ENSG00000225914,
PPP3CA, FIG4, STRADA, FAM110A, AC010487.3, SPATA8-AS1, VGLL4, RPL7L1P2, MIR1299, ENSG00000257921, ANOS1, TMED10, ZNF689, ZNF655, ERCC6L2, IAH1, PRKAB1, RALGAPB, LINC01291, PCYT1A, LINC02777, ENSG00000254984, NOL8, EIF2S3, HSH2D,
BCL9, CYP27B1, IL4R, ENSG00000276087, CA9, RTN4, SYCP2, LINC00173, LINC01322, UNC50, ENSG00000230535, GEMIN2, SLC25A33, PFDN5, MIR4737, AL691403.2, CDK18, ASAP1, TRIO, NMRAL1, TM9SF3, IFNGR1, TRIM33, CHCHD2, CCDC77,
ENSG00000273015, ENSG00000258325, DBI, LYPLAL1, LOC105372971, AL139412.1, HOXC5, SCAMP1-AS1, ELOVL2, ENSG00000223508, CHDH, ENSG00000253528, LDHA, PLTP, ENSG00000250222, PSME3, RAD50, LOC101927557, TVP23C-CDRT4, TM2D3, SNTG1, GGPS1, MEG3, ENSG00000250256, HUS1,
UBR7, NOP16, ENSG00000283356, COMMD5, AP2B1, TRIM35, ENPP3, ENSG00000205361, DRAP1, SYMPK, ADIPOR2, SMYD4, LRRC8B, KCNAB2, MYBPH, BACC1, NOLC1, MAT2A, PALLD, GTF3C2-AS2, LRRC37A3, UBE2V1, ENSG00000279616, KDM5C, DIPK2A,
WDR83, ODC1, CNOT8, LINC01751, MANF, SMCR8, ELP1, KIFC3, PI4KB, H2BC21, BIRC3, COX6A1, CLVS1, RIF1, TWNK, SLC38A1, AC005856.1, MTCL3, FANCE, PDCD2, AC010327.5, ABCC6, FCHSD2, FKTN-AS1, AC004052.1,
MGST3, ITCH, MTMR4, ENSG00000226330, CORO7, SVOP, MORF4L1, ZNF546, NUDT2, ZNF200, KRAS, ZNHIT6, AC004771.3, SLC16A1, ENSG00000278334, PNN, SYT1, NUBP2, TSC22D1, RNU7-134P, GRIA2, SLC35A4, HDGF, H2AC10P, MORN5,
UTP3, WARS2-AS1, AL138895.1, ENSG00000271129, SUSD1, AC011373.1, SIRT2, SCARNA16, DST, ANTXRL, ALDH6A1, NDUFS2, CLK2, UMAD1, GTSE1-DT, BBS10, TMEM127, TMEM161B-DT, NECAP1, HECTD1, LIMS2, TM7SF2, PARD3B, ISY1-RAB43, CYREN,
FBXW8, AL160411.1, EIF3J-DT, SEC14L5, ZNF410, TMEM167B, MFSD8, ATP6V1B1-AS1, C3orf38, TMEM242, SAXO6, NEUROD4, RPS16P8, MIR6781, CARHSP1, OCLN, KLHL28, KIF22, ARRDC1-AS1, DUTP3, TLR1, MIR6080, SPRYD3, H2BC9, CHPT1,
AK6, CD22, TRAIP, LOC124900379, ZNF816-ZNF321P, CCDC62, MSI2-AS1, CDC73, CAPZA2, ARHGEF1, DCXR, ZNF83, JUP, ENSG00000213160, PPIH, MZF1, OR1F1, FSAF1, DDX39B-AS1, ENSG00000236580, ENSG00000253364, ENSG00000228274, ASGR1, DUSP3, PDE7B,
Z93930.3, ZNF827, ATP1A1, YIF1B, LRRC46, AP1M1, CIAO3, MED16, C6orf47, RIT1, SPAG17, ENSG00000273472, PWP1, ENSG00000266522, STAU2, ITPR1, MECOM, LRMDA, NACA2, ASPM, CHST11, ELOVL1, ENSG00000203441, ZBTB35, ENSG00000270136,
SEC63, ENSG00000257777, OXSM, ENSG00000271938, XYLB, PPP1R14B, RPS4Y1, RNMT, ENSG00000280419, WDR33, ENSG00000133961, MRC2, EIF3L, ATF3, COL18A1, BBS5, HIST1H3B, U8, ENSG00000230021, EIF2AK3-DT, ERI1, SRSF2, LOC124900471, MRPS17, TNFAIP8,
SLC6A19, CFAP298-TCP10L, TSC22D3, CTDNEP1, CBFB, DRC9, PROC, NSMCE2, ADPGK, IQCE, AC073842.2, ENSG00000279865, ATP6V1G1P2, HIBCH, ENSG00000226825, TRMT5, TAF9, ZNF271P, GPANK1, LYSET, MIER1, NUDT7, LOC124903667, ENSG00000227358, RASAL2,
CFLAR, APEX1, ENSG00000259971, FABP4, ENSG00000257488, TRIM37, ACSS1, CYP24A1, CPNE8, CCDC30, H4C1, TLCD3B, AL353801.3, AK2, AGR2, ENSG00000259349, GTF2I, RAB11A, ALDH9A1, LINC01962, PPIP5K2, COX19, LINC01152, STK10, ARMC5,
ATG14, ABHD10, MAD2L1BP, ZFC3H1, AC026202.3, LINC02482, GSTM1, CSGALNACT2, ATR, ZFAND2A, NDFIP2-AS1, QTGAL, OSBPL7, ZNF565, CTCF, IFI27, SNF8, ESPNL, TM9SF1, PRMT3, ATP6V0A1, ENSG00000253395, GNPDA2, TMEM125, LINC02026,
ENSG00000279306, PTGR1, PPM1A, MIA3, ADO, HAX1, JAML, HSPB8, NEK11, LINC01498, KITLG, MMP28, MT-ND4, ENSG00000262660, KDM5D, ENSG00000266913, RPS4XP8, ENSG00000262304, SOCS5, UBOX5, ZNF155, ENSG00000256966, AP000347.2, HDLBP, MRPL10,
ZBTB11, OXTR, NDUFS3, ZNF19, PEX2, KAT6B, CSNK1G1, RN7SL832P, CDK8, ENSG00000177738, ENSG00000261832, ENSG00000245322, CPOX, AC073896.4, INO80B-WBP1, CRTC2, UBE2V1P4, M6PR, STAC, CD160, FASTKD1, DHX36, COPG1, MEIS1, CALCOCO1,
TTC14, GATAD2A, JAK1, DDR2, NFIB, ENSG00000213060, ENSG00000254871, DRG2, FSCN2, ZBTB17, GSTM4, TRPC7, METTL25B, ENSG00000196826, ENSG00000231404, NINL, SLC35A1, ENSG00000225650, AL138762.1, EGR1, NR1H3, N4BP3, BLM, PTGS2, AC092944.1,
STXBP3, GOSR2, RBM42, ENSG00000253720, MANBAL, ENSG00000257839, ORMDL2, TIRAP, RFPL2, LOC124904039, MYO9B, IL11RA, USP36, THOC2, FANCA, SNX30-DT, CYB5R4, ENSG00000227205, ENSG00000275801, ENSG00000205464, CFAP251, SLC25A26, PFN4, UFC1, ENSG00000274748,
PSMB4, CCDC12, ALPK3, PPP1R1AP1, KRT18P31, PIPOX, GREB1, MAPK6, MIR6775, RANBP17, CYB561, ARRDC2, DNAAF19, EPHX1, ZNF879, BSPRY, YIPF7, SEPTIN7P9, ECM1, GDPD1, F11-AS1, RPS23, MTHFR, CDC37, TKFC,
AC091059.1, PLCE1, AL691482.3, BEND6, NDUFB10P2, RNF139, ANKRD23, SEC23B, AC083843.2, EYA2, GGA3, BUB1, ZNF517, SLC47A2, LINC00847, FAM149DP, ENSG00000276919, ZBTB37, ENSG00000238138, ENSG00000237268, MIR142HG, CISD1, TUBGCP4, SRRM3, PAAF1,
RPN1, ENSG00000259641, SNAP23, ISCA1, ENSG00000257830, TAF1D, RECK, ABCA6, SON, CYP20A1, TMEM259, MYO5A, CUTA, CHCT1, NEURL2, B9D2, ENSG00000248861, EIF3J, DARS1, FGD3, PLK4, ENSG00000257288, ENSG00000205622, MEFV, SH3TC1,
NMD3, ZNF678, MT-RNR1, ENSG00000235159, TTLL4, WDR82, CPNE2, RAB33B-AS1, TMT1B, SWT1, SACK1A, POLR3B, TIMM9, ADK, SUPT3H, C17orf114, TMEM63A, KRIT1, ZNF581, ZNF205, PLEKHM1P1, EIF4ENIF1, ZNF212, DDX41, SLC22A15,
RAB17, ENSG00000279785, MIR3613, LOC105372558, NME7, GLI1, FBXO36, WDR11, ASIC1, NDUFC2, LRRC40, CRIPT, NR2E3, PRPSAP1, SLC25A15, IFT52, SRP19, ENSG00000255507, ENSG00000145075, ARB2A, DDX19A, FDX2, TMEM123, HMOX2, C1orf53,
PARP6, SEC62, UFD1, TMEM130, ALG10, SLC14A2, PLA2G4C, TDRD5, HTATIP2, DDX60L, ACOX1, GPR108, MIR4999, POFUT3, SPIRE2, BORCS8, VPS29, RIPOR3, DARS1-AS1, FOXP2, NMT1, LOC124905134, ENSG00000251450, SNRNP70, RGS9,
RPS6KA1, JRK, RBM17, GFPT1, ENSG00000249421, POLR3K, ENSG00000093100, AC233992.3, FA2H, DTWD2, MIR4754, TMEM183A, PPP2CA, LINC01011, POMP, RNA5SP486, H2AC20, NCKAP5, RCHY1, ZCRB1, RIOK3, C4orf36, ARL6, PGRMC2, ZNF92,
NTAQ1, MRPS30, GON4L, SHPK, PGF, ZBTB45, PSMD4, EEF2KMT, NFYB, TFF3, IGFN1, URM1, SLC20A2, RTEL1, SNX6, MPV17, ARL13B, ANXA6, RAB5B, TF, TP53BP1, RANBP9, ENSG00000176378, CLPB, PIAS4

Factor: SPDEF (SAM pointed domain containing ETS transcription factor)
